# Motor Cortex-cluster-OPALIN+ ENPP6+ Layer 3-6 Oligodendrocyte

Organism: Homo sapiens
Source: Enrichr library Azimuth 2023
Set type: marker genes of a cell type
Resource: https://azimuth.hubmapconsortium.org/

Genes (9):
- CARNS1 (carnosine synthase 1)
- COL18A1 (collagen type XVIII alpha 1 chain)
- COL4A5 (collagen type IV alpha 5 chain)
- MOG (myelin oligodendrocyte glycoprotein)
- USH1C (USH1 protein network component harmonin)
- ENPP6 (ectonucleotide pyrophosphatase/phosphodiesterase 6)
- RASGRF1 (Ras protein specific guanine nucleotide releasing factor 1)
- OPALIN (oligodendrocytic myelin paranodal and inner loop protein)
- RBFOX1 (RNA binding fox-1 homolog 1)
